# citrulline-nitric oxide cycle

Organism: Homo sapiens
Source: Biocyc, Enrichment Map gene sets

Genes (5):
- NOS1 (nitric oxide synthase 1)
- NOS2 (nitric oxide synthase 2)
- ASL (argininosuccinate lyase)
- ASS1 (argininosuccinate synthase 1)
- NOS3 (nitric oxide synthase 3)

Identifier: PWY-4983
